C4B (Homo sapiens): relations recorded in curated interaction databases

C4B interacts with APP (BioGRID) [PMID 25959826]; C2 (BioGRID/HPRD) [PMID 10946278, 11341920]; C3 (HPRD) [PMID 17051150]; C4A (IntAct) [PMID 22071314, 34290717]; C4BPA (HPRD) [PMID 10383431]; C5 (HPRD) [PMID 17051150]; CD46 (HPRD) [PMID 1717583]; CFB (HPRD) [PMID 11341920]; CFHR4 (IntAct) [PMID 20042240]; CR1 (HPRD) [PMID 10528211]; EEF1A1 (HPRD) [PMID 10851272]; FANCD2 (BioGRID) [PMID 31180492]; FOXO1 (BioGRID) [PMID 36964488]; HNF4A (BIND) [PMID 14988562]; KIF22 (IntAct) [PMID 26496610]; MAPT (IntAct) [PMID 35063084]; MASP1 (IntAct/HPRD) [PMID 10946292, 23785123]; MASP2 (IntAct) [PMID 22071314, 23785123, 34290717]; MCM2 (BioGRID) [PMID 25963833]; PINK1 (BioGRID) [PMID 31300519]; RAF1 (BioGRID) [PMID 36244648]; TP53 (BioGRID) [PMID 32807901]; TRIM31 (BioGRID) [PMID 34650049].